Compound: ETRASIMOD
Species: Homo sapiens
Database: DGIdb

Targets (4):
- CYP2C9 (cytochrome P450 family 2 subfamily C member 9): PharmGKB
- S1PR1 (sphingosine-1-phosphate receptor 1): agonist; ChEMBL, GuideToPharmacology, TTD
- S1PR4 (sphingosine-1-phosphate receptor 4): agonist; GuideToPharmacology
- S1PR5 (sphingosine-1-phosphate receptor 5): agonist; GuideToPharmacology
